Organism: Canis lupus familiaris
Source: Gene Ontology annotations
Aspect: molecular function
Evidence codes: IEA electronic annotation

Genes annotated directly (2):
- SELENBP1: enables, IEA
- SELENOP (selenoprotein P): enables, IEA

GO term: selenium binding
Binding to a selenium (Se) ion.
Identifier: GO:0008430
Parent terms: is a small molecule binding
